Organism: Mus musculus
Source: CellMarker 2.0
Tissue: Ascending aorta
Condition: normal

Marker genes (2):
- Clec3b (C-type lectin domain family 3, member b): experiment (PMID 34587758)
- Ly6a (lymphocyte antigen 6 family member A): experiment (PMID 34587758)

Cell type: Progenitor cell, Ascending aorta
Cell Ontology: CL:0011026
Papers: Vascular Smooth Muscle Cell Subpopulations and Neointimal Formation in Mouse Models of Elastin Insufficiency. Arteriosclerosis, thrombosis, and vascular biology 2021 (PMID 34587758)
